Organism: Homo sapiens
Source: Harmonizome dataset GO Biological Process Annotations
Set type: biological process
Association: gene-biological process associations from curated gene annotations
Measurement: association by literature curation

Genes (10):
- ADAM15 (ADAM metallopeptidase domain 15)
- ADIPOQ (adiponectin, C1Q and collagen domain containing)
- ANXA2 (annexin A2)
- CRTAC1 (cartilage acidic protein 1)
- IL10 (interleukin 10)
- LEF1 (lymphoid enhancer binding factor 1)
- NKX3-1 (NK3 homeobox 1)
- NOG (noggin)
- PTPRF (protein tyrosine phosphatase receptor type F)
- RUVBL2 (RuvB like AAA ATPase 2)

Gene list: negative regulation of receptor binding
Any process that stops, prevents or reduces the frequency, rate or extent of a protein or other molecule binding to a receptor. (Gene Ontology, GO_1900121)
Link: http://amigo.geneontology.org/amigo/term/GO:1900121
